plasma membrane of cell tip
Schizosaccharomyces pombe, Gene Ontology annotations

The portion of the plasma membrane surrounding the cell tip.

Identifier: GO:0031520
Synonyms: 'plasma membrane, cell tip'
Parent terms: is a plasma membrane region; part of cell tip
Child terms with annotated genes: mating projection tip membrane (8); cytoplasmic side of plasma membrane, cell tip (1); plasma membrane of growing cell tip (1)
Aspect: cellular component
Evidence codes: EXP inferred from experiment; IC inferred by curator; IDA direct assay

Genes annotated directly (26):
- aat1 (amino acid permease): is active in, IDA PMID:12136010
- ags1 (cell wall alpha-1,3-glucan synthase Ags1): is active in, EXP PMID:10087262
- bgs4 (cell wall and secondary septum 1,6 branched 1,3-beta-glucan synthase catalytic subunit Bgs4): is active in, IDA PMID:24165938
- cat1 (plasma membrane arginine/lysine amino acid transmembrane transporter Cat1): is active in, IDA PMID:23934889; IDA PMID:24876389; IDA (existence overlaps cellular response to nitrogen starvation) PMID:36626373
- cdc42 (Rho family GTPase Cdc42): is active in, EXP PMID:21849474
- cta3 (P-type calcium transport ATPase Cta3): is active in, IDA PMID:34349749
- exg2 (glucan glucosidase exg2): is active in, IDA PMID:20852022
- ght1 (plasma membrane high-affinity glucose:proton symporter Ght1): is active in, IDA (existence overlaps cellular response to glucose starvation) PMID:25411338
- ght3 (plasma membrane gluconate:proton symporter Ght3): is active in, IDA PMID:25411338
- ght4 (hexose transporter Ght4): is active in, IDA PMID:25411338
- ght5 (plasma membrane high-affinity glucose/fructose:proton symporter Ght5): is active in, IDA PMID:25411338
- mam2 (pheromone p-factor receptor Mam2): is active in, IDA PMID:25157670
- mod5 (Tea1-anchoring protein Mod5): is active in, IC PMID:12789340
- mug33 (protein mug33): is active in, IDA (existence overlaps mitotic interphase) PMID:21652630
- nhe1 (plasma membrane/prospore membrane sodium ion/proton antiporter Nhe1/Sod2): is active in, IDA PMID:9094438
- num1 (dynein-anchoring factor Num1): is active in, IDA (existence overlaps meiotic cell cycle phase) PMID:30649994
- pgt1 (plasma membrane glutathione transmembrane transporter Pgt1): is active in, IDA PMID:18662319
- pkd2 (plasma membrane TRP-like calcium ion channel Pkd2): is active in, EXP PMID:19543678; IDA PMID:31116668; IDA PMID:37723847
- ptr2 (PTR family peptide transporter): is active in, IDA PMID:22226946
- rho5 (Rho family GTPase Rho5): is active in, IC (existence overlaps mitotic interphase)
- scd1 (RhoGEF Scd1): is active in, EXP PMID:21849474
- scd2 (Cdc42 GTPase complex scaffold subunit Scd2): is active in, EXP PMID:21849474
- tcb3 (tricalbin): is active in, EXP PMID:19543678
- thi9 (plasma membrane thiamine/proton high affinity transmembrane transporter Thi9): is active in, IDA PMID:18201975
- trk1 (plasma membrane potassium ion transmembrane transporter Trk1): is active in, IDA PMID:34349749
- wsc1 (transmembrane receptor Wsc1): is active in, IDA PMID:23907979

Further genes annotated to more specific terms (8):
- dni1 (tetraspan protein, claudin Dni1)
- dni2 (claudin-like protein Dni2)
- gpa1 (G-protein alpha subunit)
- mam1 (M-factor transmembrane transporter Mam1)
- map3 (pheromone M-factor receptor Map3)
- prm1 (conjugation protein Prm1)
- rax2 (cell polarity factor Rax2)
- ste7 (meiosis specific arrestin family membrane adaptor Ste7)
